Organism: Mus musculus
Source: CellMarker 2.0
Tissue: Airway epithelium
Condition: normal

Marker genes (7):
- H3K4me3: review (PMID 33947861)
- Cd44 (CD44 antigen): company (PMID )
- CD282: company (PMID )
- Itga2 (integrin alpha 2): company (PMID )
- Cd1d1 (CD1d1 antigen): company (PMID )
- Ifngr1 (interferon gamma receptor 1): reported as CD119; company (PMID )
- Anpep (alanyl aminopeptidase, membrane): company (PMID )

Cell type: Epithelial cell, Airway epithelium
Cell Ontology: CL:0000066
Papers: Differential chromatin binding of the lung lineage transcription factor NKX2-1 resolves opposing murine alveolar cell fates in vivo. Nature communications 2021 (PMID 33947861)
